Organism: Homo sapiens
Source: DSigDB
Evidence: text mining of abstracts

Genes named with it (3):
- ALB (albumin): PMID 21806041, 21354901, 22206939, 20568997, 24798378, 22229538
- IL4 (interleukin 4): PMID 23184444, 21299354, 22371401, 24570807, 23909811, 22467024
- TLX1NB (TLX1 neighbor): PMID 20564053, 23343863, 21344094, 22229538, 21878336, 22871803

Compound: 2,4-Diisocyanato-1-methylbenzene
